Organism: Homo sapiens
Source: DisGeNET, all sources
Class: Neoplastic Process

Score 0.1 to 0.3 (12):
ALDOB APOBEC1 CDKN1A COL1A1 NQO1 H2AX HSPA4 IL10 MET MTHFR TTPA KMT5C

Disease: Liver and Intrahepatic Bile Duct Neoplasm
UMLS: C1333976
